Mapk7
Mus musculus, miEAA, NPInter mature

microRNAs (3):
- mmu-miR-674-3p
- mmu-miR-367-3p
- mmu-miR-25-3p
